abnormal T cell anergy
Mus musculus, Mouse Genome Informatics, Mammalian Phenotype annotations of single-gene genotypes

any anomaly in the process contributing to anergy in T cells, a state of functional inactivation which is part of T cell tolerance induction

Identifier: MP:0008747
Synonyms: abnormal T lymphocyte anergy; abnormal T-cell anergy; abnormal T-lymphocyte anergy
Parent terms: is a abnormal lymphocyte anergy
Child terms with annotated genes: abnormal peripheral T cell anergy (2)

Genes whose perturbation gives this phenotype (2):
- Cd5 (CD5 antigen): Cd5<tm1Cgn>/Cd5<tm1Cgn> PMID:22904299; Cd5<tm1.1Chra>/Cd5<tm1.1Chra> PMID:22904299
- Dtx1 (deltex 1, E3 ubiquitin ligase): Dtx1<tm1.2Mzl>/Dtx1<tm1.2Mzl> PMID:19592273

Further genes annotated to more specific terms (2):
Btla, Rnf128
